# primary ciliary dyskinesia 28

Organism: Drosophila melanogaster
Source: Alliance of Genome Resources disease annotations
Evidence codes: IEA electronic annotation

A primary ciliary dyskinesia that is characterized by autosomal recessive inheritance with outer and inner dynein arm defect, recurrent upper and lower airway disease, bronchiectasis, and decreased fertility and has material basis in homozygous or compound heterozygous mutation in the SPAG1 gene on chromosome 8q22.

Associated genes (1):
- Spag1 (Spag1 axonemal dynein assembly factor): implicated via orthology, IEA based on SPAG1 (Hsa)

Identifier: DOID:0110607
Synonyms: CILD28; primary ciliary dyskinesia 28 with or without situs inversus; SPAG1-RELATED DISORDERS
Parent terms: is a primary ciliary dyskinesia
